# PMC6547541-13059 2019 1713 MOESM2 ESM.xlsx-Eig DN-Unnamed 30

Organism: Homo sapiens
Source: Enrichr library Rummagene signatures
Set type: gene sets mined from supplementary tables of open-access papers
Resource: https://rummagene.com/

Labelled down (187):
CCN1, DOK7, EHD4, ENC1, EPHA1, ERBB3, ESRP2, EZH2, F2RL1, FA2H, FBP1, FBXO25, FGFRL1, FMO5, FOSL2, FOXC1, FZD5, GALNT6, GJB1, GPC1, GPRC5A, GPRC5C, GSTA1, GSTA2, GSTA3,
GSTA5, GYS1, HAMP, HDAC11, HLA-DMA, HOMER3, HPD, HUNK, IL17RE, IL1R2, IQGAP2, IRF5, ITGA6, ITGB6, JUN, KCNQ1, KLF4, KLF6, LAMP3, LARGE1, LGR4, LMO4, LRRK1, LRRN1, LSR,
LTF, LYN, MAPK6, MARVELD3, MERTK, MET, MGLL, MICA, MICALL1, MICB, MKNK1, MMP14, MSRA, MUC1, MYO1C, NDOR1, NEDD4, NEDD4L, NET1, NFATC1, NFE2L3, NFKB2, NGEF, NINJ1, NME1-NME2,
NME2, NME2P1, NOSTRIN, NR5A2, NRG4, OASL, OCLN, ODAM, ONECUT1, ORAI1, OSBPL3, OTX1, PAQR7, PBLD, PDP1, PLA2G10, PLA2G1B, PLBD1, PLEK2, POLD4, POU2AF1, PPARD, PRDM16, PRKCSH, PROX1,
PRR15, PSMB10, PSTPIP2, PTPN14, PYGL, RAB27B, RAF1, RASGRP3, RBM38, RBPJ, REEP6, RELB, RHOD, RHOU, RIMS3, RIPK3, RNF144B, RPS6KB2, RRAD, RTN4R, SAMHD1, SECTM1, SERPINA3, SERPINB1, SGK1,
SGSH, SH2D4A, SIPA1, SKA3, SLC16A7, SLC19A1, SLC22A10, SLC22A23, SLC22A25, SLC22A9, SLC25A37, SLC41A1, SLC9A1, SMAD1, SMAD6, SMARCD2, SMO, SMPDL3B, SNX33, SP110, SPRY1, SPTBN5, SRPK1, SULT1A1, SULT1A2,
SULT1A3, SULT1A4, TANC1, TARBP2, TCEA3, TCF3, TCIRG1, TGIF2, TK1, TLR3, TMEM102, TMEM97, TMPRSS2, TNFRSF10A, TNFRSF10B, TNFRSF10C, TNFRSF10D, TNNI2, TP53I11, TPD52L1, TPST2, TRAF4, TRPM4, TSKU, TST,
TTC7A, UBD, VTN, WDR77, WWC1, YAP1, YDJC, ZBTB16, ZBTB7B, ZFP36L1, ZMIZ2, ZYX

Study: PMC6547541
